Phenotype: anal pad
Species: Drosophila melanogaster
Database: FlyBase phenotype annotations (phenotypic class, or the anatomical structure affected)
Description: Plate or plates that surrounds the anus.
Identifier: FBbt:00005785
Parent terms: is a multicellular structure; part of hindgut
Child terms with annotated genes: embryonic/larval anal pad (5); embryonic anal pad (6)

Genes whose perturbation gives this phenotype (14):
- spi (spitz): spi<unspecified>
- rho (rhomboid): rho<7M43>
- speck (speck): speck<2> (P-stage) PMID:32709620; speck<1> (P-stage) PMID:32709620; speck<MB02738> (P-stage) PMID:32709620
- cad (caudal): cad<3> PMID:9609826; cad<2> PMID:9609826
- tsl (torso-like): tsl<7> PMID:9510028; tsl<604> PMID:8107870
- babo (baboon): babo<52> PMID:9887103; babo<32> PMID:9887103; babo<k07737> PMID:9887103
- tll (tailless): tll<l29> PMID:8808411; tll<1>; tll<le3> PMID:8808411
- cnk (connector enhancer of ksr): cnk<unspecified> (germline clone) PMID:9927462
- enc (encore): enc<R17> (maternal effect) PMID:9428416
- Raf (Raf oncogene): Raf<11> PMID:8626025
- amd (alpha methyl dopa-resistant): amd<6> PMID:7729591; amd<40> PMID:7729591; amd<1> PMID:7729591; 2 more
- S (Star): S<unspecified>
- lin (lines): lin<G1> PMID:9477325
- l(1)1Ef (lethal (1) 1Ef): l(1)1Ef<1> (maternal effect) PMID:8510653

Further genes annotated to more specific terms (10):
daw sim NFAT dpp byn Smox tor otp Ino80 wg
